# negative regulation of exocytosis

Organism: Homo sapiens
Source: Harmonizome dataset GO Biological Process Annotations
Set type: biological process
Association: gene-biological process associations from curated gene annotations
Measurement: association by literature curation

Any process that stops, prevents, or reduces the frequency, rate or extent of exocytosis. (Gene Ontology, GO_0045920)

Genes (22):
- ABR (ABR activator of RhoGEF and GTPase)
- ADRA2A (adrenoceptor alpha 2A)
- BCR (BCR activator of RhoGEF and GTPase)
- BRAF (B-Raf proto-oncogene, serine/threonine kinase)
- CCR2 (C-C motif chemokine receptor 2)
- CD300A (CD300a molecule)
- FOXF1 (forkhead box F1)
- HMOX1 (heme oxygenase 1)
- IL1RAPL1 (interleukin 1 receptor accessory protein like 1)
- NOTCH1 (notch receptor 1)
- RAB33B (RAB33B, member RAS oncogene family)
- RABGEF1 (RAB guanine nucleotide exchange factor 1)
- RAP1A (RAP1A, member of RAS oncogene family)
- RAP1B (RAP1B, member of RAS oncogene family)
- REST (RE1 silencing transcription factor)
- SNCA (synuclein alpha)
- SPINK13 (serine peptidase inhibitor Kazal type 13)
- STXBP3 (syntaxin binding protein 3)
- STXBP6 (syntaxin binding protein 6)
- SYT4 (synaptotagmin 4)
- TRIM9 (tripartite motif containing 9)
- VPS4B (vacuolar protein sorting 4 homolog B)

Link: http://amigo.geneontology.org/amigo/term/GO:0045920
